# Chemically-Induced Disorders

Organism: Homo sapiens
Source: Comparative Toxicogenomics Database

Marker or mechanism genes (13):
- DPEP1 (dipeptidase 1): PMID 35999755
- APOA4 (apolipoprotein A4): PMID 35999755
- IL6 (interleukin 6): PMID 36108500
- IL10 (interleukin 10): PMID 36108500
- RETNLG: PMID 35999755
- ALB (albumin): PMID 35999755
- TNF (tumor necrosis factor): PMID 36108500
- HP (haptoglobin): PMID 35999755
- LTF (lactotransferrin): PMID 35999755
- IL17A (interleukin 17A): PMID 36108500
- CFB (complement factor B): PMID 35999755
- IL1B (interleukin 1 beta): PMID 36108500
- C3 (complement C3): PMID 35999755

Identifier: MESH:D064419
